Set: Brain - Anterior Cingulate Cortex (BA24) Female 40-49
Species: Homo sapiens
Database: Enrichr library GTEx Tissues V8 2023
Set type: genes expressed above or below average in a tissue or tissue sample
Resource: https://gtexportal.org/home/

Up-regulated or higher (100):
- ADCY2 (adenylate cyclase 2)
- APC (APC regulator of Wnt signaling pathway)
- ARL6IP1 (ARL6 interacting reticulophagy regulator 1)
- ASIC2 (acid sensing ion channel subunit 2)
- C1QL3 (complement C1q like 3)
- CA11 (carbonic anhydrase 11 (inactive))
- CACNG3 (calcium voltage-gated channel auxiliary subunit gamma 3)
- CAMK2A (calcium/calmodulin dependent protein kinase II alpha)
- CAMK2N1 (calcium/calmodulin dependent protein kinase II inhibitor 1)
- CCK (cholecystokinin)
- CHN1 (chimerin 1)
- CLEC2L (C-type lectin domain family 2 member L)
- CNIH3 (cornichon family AMPA receptor auxiliary protein 3)
- CREG2 (cellular repressor of E1A stimulated genes 2)
- CTNNA2 (catenin alpha 2)
- CTNND2 (catenin delta 2)
- DEAF1 (DEAF1 transcription factor)
- DOK6 (docking protein 6)
- DRD5 (dopamine receptor D5)
- ELFN2 (extracellular leucine rich repeat and fibronectin type III domain containing 2)
- ENC1 (ectodermal-neural cortex 1)
- ERC2 (ELKS/RAB6-interacting/CAST family member 2)
- FAM107A (family with sequence similarity 107 member A)
- FAM163B (family with sequence similarity 163 member B)
- FAM171B (family with sequence similarity 171 member B)
- FAM81A (family with sequence similarity 81 member A)
- FEZF2 (FEZ family zinc finger 2)
- FXYD7 (FXYD domain containing ion transport regulator 7)
- GABBR2 (gamma-aminobutyric acid type B receptor subunit 2)
- GABRA2 (gamma-aminobutyric acid type A receptor subunit alpha2)
- GABRA3 (gamma-aminobutyric acid type A receptor subunit alpha3)
- GAP43 (growth associated protein 43)
- GDA (guanine deaminase)
- GNG3 (G protein subunit gamma 3)
- GPM6A (glycoprotein M6A)
- GRIN3A (glutamate ionotropic receptor NMDA type subunit 3A)
- HRK (harakiri, BCL2 interacting protein)
- HSD11B1L (hydroxysteroid 11-beta dehydrogenase 1 like)
- HTR2A (5-hydroxytryptamine receptor 2A)
- IDS (iduronate 2-sulfatase)
- KCNC2 (potassium voltage-gated channel subfamily C member 2)
- KCNN1 (potassium calcium-activated channel subfamily N member 1)
- KCNV1 (potassium voltage-gated channel modifier subfamily V member 1)
- KCTD16 (potassium channel tetramerization domain containing 16)
- KIF5A (kinesin family member 5A)
- LHX2 (LIM homeobox 2)
- LIMK1 (LIM domain kinase 1)
- LINGO1 (leucine rich repeat and Ig domain containing 1)
- MAP1A (microtubule associated protein 1A)
- MAP2 (microtubule associated protein 2)
- MAPK8IP2 (mitogen-activated protein kinase 8 interacting protein 2)
- MEIS3 (Meis homeobox 3)
- MPPED1 (metallophosphoesterase domain containing 1)
- MYRIP (myosin VIIA and Rab interacting protein)
- NANOS3 (nanos C2HC-type zinc finger 3)
- NAPB (NSF attachment protein beta)
- NEUROD6 (neuronal differentiation 6)
- NKAIN4 (sodium/potassium transporting ATPase interacting 4)
- NPTXR (neuronal pentraxin receptor)
- NRCAM (neuronal cell adhesion molecule)
- NRG3 (neuregulin 3)
- NRSN1 (neurensin 1)
- NTRK2 (neurotrophic receptor tyrosine kinase 2)
- OLFM1 (olfactomedin 1)
- OR14I1 (olfactory receptor family 14 subfamily I member 1)
- PACSIN1 (protein kinase C and casein kinase substrate in neurons 1)
- PGM2L1 (phosphoglucomutase 2 like 1)
- PHF24 (PHD finger protein 24)
- PTER (phosphotriesterase related)
- RAB6B (RAB6B, member RAS oncogene family)
- RAPGEF4 (Rap guanine nucleotide exchange factor 4)
- RGS4 (regulator of G protein signaling 4)
- RNF182 (ring finger protein 182)
- RXFP1 (relaxin family peptide receptor 1)
- SCN3B (sodium voltage-gated channel beta subunit 3)
- SERPINI1 (serpin family I member 1)
- SHANK1 (SH3 and multiple ankyrin repeat domains 1)
- SHC3 (SHC adaptor protein 3)
- SLC17A7 (solute carrier family 17 member 7)
- SLC1A2 (solute carrier family 1 member 2)
- SLC1A3 (solute carrier family 1 member 3)
- SLC35F1 (solute carrier family 35 member F1)
- SLC39A12 (solute carrier family 39 member 12)
- SLIT1 (slit guidance ligand 1)
- SLITRK1 (SLIT and NTRK like family member 1)
- SMIM10L2A (small integral membrane protein 10 like 2A)
- SMIM10L2B (small integral membrane protein 10 like 2B)
- SNCA (synuclein alpha)
- STUM (stum, mechanosensory transduction mediator homolog)
- STX1A (syntaxin 1A)
- SYN1 (synapsin I)
- SYN2 (synapsin II)
- SYT1 (synaptotagmin 1)
- SYT17 (synaptotagmin 17)
- TAGLN3 (transgelin 3)
- TFPT (TCF3 fusion partner)
- TMEM132D (transmembrane protein 132D)
- TSPOAP1 (TSPO associated protein 1)
- WSB2 (WD repeat and SOCS box containing 2)
- YWHAH (tyrosine 3-monooxygenase/tryptophan 5-monooxygenase activation protein eta)
